SYT8 (Homo sapiens): relations recorded in curated interaction databases

SYT8 interacts with ATF1 (BIND) [PMID 15806162]; ATF2 (BIND) [PMID 15546613]; BCL3 (BIND) [PMID 15829968]; CHUK (BIND) [PMID 15494311, 15808510]; CREB1 (BIND) [PMID 15806162]; CREBBP (BIND) [PMID 15808510]; CTNNB1 (BIND) [PMID 15592430, 15829968]; E2F1 (BIND) [PMID 11799067, 15574337]; E2F2 (BIND) [PMID 15574337]; E2F3 (BIND) [PMID 15574337]; E2F4 (BIND) [PMID 11799067, 15525513, 15782160]; ELK1 (BIND) [PMID 15806162]; EP300 (BIND) [PMID 15494311]; ERBB2 (BIND) [PMID 15380516]; ERCC3 (BIND) [PMID 15893730]; ESR1 (BIND) [PMID 15808510]; ESX1 (BIND) [PMID 15897875]; GTF2B (BIND) [PMID 15897875]; H3-4 (BIND) [PMID 15494311]; HDAC3 (BIND) [PMID 15494311, 15829968]; IFI35 (BIND) [PMID 15380516]; IKBKB (BIND) [PMID 15494311]; JUN (BIND) [PMID 15546613, 15806162]; KAT5 (BIND) [PMID 15829968]; KLF2 (BIND) [PMID 15735666].
SYT8 interacts with MAP3K1 (BIND) [PMID 15829968]; MBD1 (BIND) [PMID 14633992]; MBD2 (BIND) [PMID 14633992]; MBD3 (BIND) [PMID 14633992]; MECP2 (BIND) [PMID 14633992]; MED1 (BIND) [PMID 15989967]; MYC (BIND) [PMID 15856024]; MYCN (BIND) [PMID 15660126]; NCOA3 (BIND) [PMID 15808510]; NCOR1 (BIND) [PMID 15829968]; NCOR2 (BIND) [PMID 15494311]; NFKB1 (BIND) [PMID 15494311, 15829968]; ORC2 (BIND) [PMID 15910003]; PIAS2 (BIND) [PMID 15580267]; POLR2A (BIND) [PMID 15565158, 15808510, 15829968, 15899964]; RB1 (BIND) [PMID 15716956]; RBL2 (BIND) [PMID 15525513]; RELA (BIND) [PMID 15494311, 15652748, 15660126]; RUVBL1 (BIND) [PMID 15829968]; RUVBL2 (BIND) [PMID 15829968]; SERPINB13 (BIND) [PMID 15829968]; SP1 (BIND) [PMID 11988536]; SRF (BIND) [PMID 15806162]; SYNCRIP (BioGRID/HPRD) [PMID 10734137]; TAB2 (BIND) [PMID 15829968].
SYT8 interacts with TAF1 (BIND) [PMID 15899964, 15988478]; UBE2D1 (BIND) [PMID 15494311]; XRCC5 (BIND) [PMID 15910003]; YWHAE (BIND) [PMID 15494311]; ZBTB17 (BIND) [PMID 15856024]; ZBTB33 (BIND) [PMID 15543138].